Autosomal dominant centronuclear myopathy
Homo sapiens, Orphanet rare diseases and associated genes

A rare, autosomal dominant congenital myopathy characterized by numerous centrally placed nuclei on muscle biopsy and clinical features of a congenital myopathy (hypotonia, distal/proximal muscle weakness, rib cage deformities (sometimes associated with respiratory insufficiency), ptosis, ophthalmoparesis and weakness of the muscles of facial expression with dysmorphic facial features.

Identifier: ORPHA:169189
Parent terms: is a Centronuclear myopathy

Associated genes (5):
- BIN1 (bridging integrator 1): disease-causing germline mutation(s) (loss of function), PMID:25260562
- DNM2 (dynamin 2): disease-causing germline mutation(s), PMID:16227997
- MTMR14 (myotubularin related protein 14): candidate gene tested, (not yet assessed) PMID:17008356
- MYF6 (myogenic factor 6): candidate gene tested, (not yet assessed)
- RYR1 (ryanodine receptor 1): candidate gene tested, (not yet assessed)
